# hypomyelinating leukodystrophy 11

Organism: Danio rerio
Source: Alliance of Genome Resources disease annotations
Evidence codes: IEA electronic annotation

A hypomyelinating leukodystrophy characterized by autosomal recessive inheritance of delayed psychomotor development and other neurologic features associated with hypomyelination that has material basis in homozygous or compound heterozygous mutation in the POLR1C gene on chromosome 6p21.

Associated genes (1):
- polr1c (RNA polymerase I and III subunit C): implicated via orthology, IEA based on POLR1C (Hsa)

Identifier: DOID:0060792
Synonyms: 4H leukodystrophy 3; HLD11
Parent terms: is a autosomal recessive disease; is a hypomyelinating leukodystrophy
